Organism: Homo sapiens
Source: Enrichr library Rare Diseases AutoRIF ARCHS4 Predictions
Set type: genes associated with a disease
Resource: https://amp.pharm.mssm.edu/geneshot/

Genes (200):
ORM2, NDST1, APOC1, FGB, PAH, C5, CFHR5, SLCO1B1, APCS, CERS2, RBP5, POR, C6, GPT, ITIH4, C3P1, BOK, HRG, GJB1, ACOT12, A2M, TSPAN9, CYP2C8, GLYCTK, HPX,
NFE2L1, SERPING1, OGDH, ATRN, AFM, TAOK2, IL13RA1, C4B, COL18A1, C8A, AGXT, CFHR2, C9, PRODH2, FGL1, ITIH1, PROC, HGFAC, SDF4, CFHR4, ARG1, BHMT2, F2, PXDC1, CYP2A6,
SERPINA7, HAO2, KIF1C, SLC39A14, AOX1, ASGR2, HP, CPB2, FTCD, MST1P2, NID1, PGLYRP2, C1S, RP5-966M1.6, ACADVL, LAMB2, FGA, CYP4A11, HPD, HPN, NUCB1, FGG, CYP2D6, ALDH4A1, OAF,
SERPINA4, SLC12A4, MGAT1, C4A, ABCB11, HGD, EPAS1, PC, ABCG8, LAMP1, CFI, UGT2B7, SERPINF2, SEC16B, APOC3, UGT2B10, ACSM5, TMBIM1, C3, KNG1, RBP4, AGT, AMDHD1, LDHD, C1R,
ACOX2, HDLBP, CYP4A22, TGFBR2, PLG, CYP2C9, ARHGEF10L, LRP1, MAOB, F12, ALB, ITIH3, APOC2, NAGLU, CFH, MST1, ACSM2A, SLC10A1, UGT1A4, SLC25A47, SLC2A2, NR1I2, PLXND1, ADH4, MAT1A,
FMO3, C4BPA, H6PD, TMPRSS6, SERPINA11, APOC4-APOC2, MTND4P20, PLGLB2, ADH6, F5, HSD17B6, SLC22A7, AMBP, MBL2, ANGPTL3, ORM1, UGT2B4, OTC, F9, ADH1C, ZDHHC5, TF, AKR1C4, SAA4, SERPINA1,
EPHX1, INHBC, SDS, SERPINC1, SLC22A1, GLYAT, ACSM2B, ANG, DPYS, PCK2, GYS2, APOF, CFB, UGT1A3, FURIN, HAO1, MAPKAPK2, CYP2E1, AGXT2, UROC1, MTARC2, SLC38A3, CYP8B1, F13B, F7,
VTN, TAT, C1RL, RRBP1, G6PC1, SERPIND1, ADH1B, ADH1A, HPR, C2, GNMT, C8B, APOH, APOA5, FCN2, TDO2, BAAT, RP4-608O15.3, PON1, ABCB4, MASP2, GBP7, F11, ITIH2, CFHR3

Gene list: Congenital cardiovascular shunt
